Set: IPRONIAZID
Species: Homo sapiens
Database: Harmonizome dataset DGIdb Drug Targets 2026
Link: https://dgidb.org/results?searchType=drug&searchTerms=IPRONIAZID
Set type: drug
Association: protein-drug associations by data aggregation and curation
Measurement: association by data aggregation

Genes (7):
- MAOB (monoamine oxidase B)
- MAOA (monoamine oxidase A)
- CYP2C9 (cytochrome P450 family 2 subfamily C member 9)
- CYP2C19 (cytochrome P450 family 2 subfamily C member 19)
- CYP1A2 (cytochrome P450 family 1 subfamily A member 2)
- CYP2D6 (cytochrome P450 family 2 subfamily D member 6 (gene/pseudogene))
- CYP3A4 (cytochrome P450 family 3 subfamily A member 4)
